Transcription factor: ZNF581 (zinc finger protein 581)
Species: Homo sapiens
Database: ChEA3 tissue library, urinary
Content: genes co-expressed with the factor in samples of this tissue

Co-expressed genes (300):
RPS5, RPL27, RPL36, RNF113A, RPL36A, POLD2, LSM4, RPL12, RPS3, RPL18, FBL, RPL35, APRT, MAD2L2, MRPL10, SNRPD2, EIF3D, PSMB1, SNRPA, NHP2, REXO4, IMPDH2, MRPL11, CDK4, STOML2,
RPL29, POP7, LSM2, ALKBH2, RPS17, BABAM1, DDX49, AP2S1, RPL38, PRDX4, RPS19, TMEM161A, NPM3, EXOSC5, NAA10, MRPS34, LAGE3, RPL24, PSMB5, FAU, EEF1B2, SNRPC, PPIH, EIF3G, NUDT1,
GEMIN7, RPS15, PSMB4, MRPL37, DCTPP1, BCL2L12, MRPL45, NSUN5, EIF3I, UBL7, SAAL1, PSMG3, ZNF511, RPS7, ELP5, NTMT1, PIH1D1, RPL19, LAS1L, SNU13, NDUFB11, RPL39, LCMT1, PQBP1, EIF4EBP1,
RNASEH2A, FAM241B, HMBS, EMC8, SSR4, RPS2P5, RPS10, NME1, NOB1, GADD45GIP1, NELFE, MRPL28, BNIP1, TRIAP1, RPL18A, SNRPF, PHGDH, PAXX, UBE2S, BYSL, MDH2, SNRPB, CDPF1, SARS1, RPL26L1,
ATIC, RPSA, BTF3, RAE1, NTHL1, PINX1, RFC2, EMD, UBE2T, RPL14, DDX28, CDC34, PRMT1, RPS16, BOLA2B, HAX1, CHCHD6, PHF5A, RPS12, CCT4, SNRNP25, DRG1, SNRPD3, RANGRF, TIMM22,
MRPL23, RUVBL2, RPL27A, RPP21, CTU2, SF3B6, LSM7, WDR5, ERAL1, METTL26, RPLP2, MRPL12, SF3B5, CLPP, ART5, RPA2, NR2C2AP, NME4, CD320, HIRIP3, CPSF4, SURF2, GTF3C5, ENTR1, KPTN,
CHCHD2, DLL3, CHCHD1, MRM3, ACD, KARS1, BOD1, MZT2B, PSRC1, B4GALT2, PPAN, POLR2F, PCMT1, TOMM22, MLST8, RPA3, TIMM17B, JTB, PPM1G, AATF, WDR46, FKBPL, ELOF1, NME2, RPS2,
PIN4, NGDN, MARS1, PYCR1, NOC4L, NAT14, MRM2, ATF4, PES1, TOMM6, DNTTIP1, C9orf40, IFI27L1, NFKBIL1, ECE2, SAE1, MRPS26, SNRPA1, MALSU1, TEDC2, RPL11, MCRS1, CENPH, RBMX2, WDR18,
H2AZ1, EIF3B, FARSA, NDUFB10, ADISSP, EIF2S2, MRTO4, COPRS, ZMYND19, RPS21, MRPL14, CIAPIN1, CUEDC2, XTBD1, DPM2, MRPL9, ERH, FEN1, KATNB1, PPIL1, ILF2, PDRG1, POLE3, RMI2, STK32C,
UQCRH, TOP1MT, RPS8, MRPL58, SAC3D1, UBE2C, STX10, RAN, DEAF1, PPP4C, NUDT11, NXT1, PSMD13, NDUFS5, MRPL21, NUDC, POLR2I, PTTG1, PUSL1, COPS3, LRR1, RPS4X, PSMD8, YDJC, ALKBH3,
UTP18, CDC37, FSD1, NACA, C19orf53, BANF1, PAM16, DCUN1D5, RPUSD1, CD2BP2, MIIP, MAP2K2, DNAJC8, CCT7, USP39, GINS2, NDUFA11, SNRPE, RPL35A, RTRAF, UBAC1, TMEM11, EIF5A, NT5C, PSMB6,
CCDC137, POLR2J, TOR2A, HAUS7, RFC4, RPL26, RPP25L, NRM, LRRC42, KATNA1, YARS1, MZT2A, UBL4A, MRGBP, MAD2L1BP, MND1, SHMT2, LSM10, CCDC167, DTD1, PEF1, OXLD1, SF3A3, C11orf98, BAX
